Organism: Mus musculus
Source: Mouse Genome Informatics, Mammalian Phenotype annotations of single-gene genotypes
Further genes annotated only to more specific terms: 867

Genes whose perturbation gives this phenotype (1):
- Npc1 (NPC intracellular cholesterol transporter 1): Npc1<m1N>/Npc1<m1N> PMID:23843985; Npc1<tm1.1Dso>/Npc1<tm1.1Dso> PMID:26019327

Phenotype: increased lipid level
increase in the concentrations of fat-soluble substances (molecules composed of carbon and hydrogen and are characteristically insoluble in water) in the body
Identifier: MP:0014460
Synonyms: elevated lipid concentration
Parent terms: is a abnormal lipid level
Child terms with annotated genes: hyperlipidemia (21); steatorrhea (9); increased glycerol level (31); increased circulating phospholipid level (9); increased bile salt level (22); increased fatty acids level (151); increased triglyceride level (345); lipidosis (8); increased leukotriene level (1); increased urine corticosterone level (1); increased sterol level (535); increased anandamide level (1); increased ganglioside level (2)
